Organism: Mus musculus
Source: Enrichr library MGI Mammalian Phenotype Level 4 2024
Set type: genes associated with a phenotype
Resource: http://www.informatics.jax.org/

Genes (191):
Bscl2, Bmal1, Pde3b, F2rl1, Foxo1, Kcnj11, INS, Crebbp, CCL13, Cebpb, Tcf7l2, Ndufa1, Ak1, Ceacam1, Ppargc1a, Tbc1d4, Gpr26, Scd1, Entpd1, Slc8a1, Mgll, Pik3r1, Pask, Alkbh7, Kl,
Cd36, Oma1, Pdk4, Crtc2, THUMPD3-AS1, Prkag3, Ncoa3, Tnf, Dbh, Prkaa2, Bcat2, Myd88, Fabp1, Gipr, Ldlr, Ghrhr, Tlr5, Igf1, Kcna3, Txnip, Slc2a1, Crh, Crhr2, Adra2a, Cyb5r4,
Nos3, Tsc22d3, Ern1, Epm2aip1, Sim1, Col5a3, Cpe, Gsk3b, Hadh, Mc4r, Plin1, Slc13a5, Slc5a1, Lep, C3, Lin28a, Camkk2, Fabp3, Rbm4, Hrh3, Nr1h2, Acacb, Chrm3, Agpat2, Cacna1a,
Ncor1, Sertad2, Igfbp3, Slc2a4, Samd4, Ica1, Akt1, Gbe1, Adra1b, Cisd2, Sik3, Manf, Fmo5, Gyg1, Mlycd, Insr, Cbl, Ces1g, Il6, Brs3, Fam3b, St3gal5, Tnfrsf9, Treh, Cdkal1,
Gnas, Slc37a4, Npy1r, Or4m1, Vipr1, Helz2, Klb, Cyp19a1, Mbd5, Adipor2, Gckr, Lnpep, Mir375, Pfkm, Mc2r, Socs7, Nr2c2, Pla2g1b, Tlr2, Irs1, Lpin1, Ppara, Gatm, Mstn, Slc22a5,
Sirt6, Tlr4, Lyplal1, Fabp4, Akt2, Pparg, Mark2, Socs2, Apoe, Rapgef3, Oca2, Mlxipl, Slc27a1, Ero1b, Fgf21, Kdm8, Acot13, Cdk4, Sirt1, Prkcq, Lepr, Adipor1, Arhgef11, Sec61a1, G6pc1,
Gprc6a, Mtfmt, Ppp1r3c, Thra, Agtr2, Nmu, Gys2, Clock, Nos2, Prkab2, Cebpa, Scg5, Slc2a2, Sorbs1, Plscr3, Il10, Ccdc3, Ppp1r3g, Ggt1, Ccr2, Foxa1, Abcg2, Irs2, Foxa2, Hsd11b1,
Kcnh6, Sik1, Ank2, Cav1, Bglap, Gck, Cidea, Pptc7, Ghrl, Trem2, Arrdc3, Nucb2, Adipoq, Letm1, Arfgef3, Oxct1

Set: Abnormal Glucose Homeostasis MP:0002078
